Bone metabolism (Bone metab)
Therapeutic Target Database, discontinued target



Drugs by highest clinical status
Discontinued in Phase 2: OPM-3023 (inhibitor)
